Organism: Mus musculus
Source: miEAA, miRWalk Pathways mature

microRNAs (19):
- mmu-miR-425-5p
- mmu-miR-30a-5p
- mmu-miR-34b-5p
- mmu-miR-15a-5p
- mmu-miR-541-5p
- mmu-miR-9-5p
- mmu-miR-758-3p
- mmu-miR-26a-5p
- mmu-miR-665-3p
- mmu-miR-33-5p
- mmu-let-7b-5p
- mmu-miR-24-3p
- mmu-miR-223-3p
- mmu-miR-190a-5p
- mmu-miR-301b-3p
- mmu-miR-17-5p
- mmu-miR-136-5p
- mmu-miR-19b-3p
- mmu-miR-340-5p

microRNA set: mmu02010 ABC transporters
